# phosphatidylethanolamine acyl-chain remodeling

Organism: Macaca mulatta
Source: Gene Ontology annotations
Aspect: biological process
Evidence codes: IBA biological aspect of ancestor; IEA electronic annotation

Remodeling the acyl chains of phosphatidylethanolamine, through sequential deacylation and re-acylation reactions, to generate phosphatidylethanolamine containing different types of fatty acid acyl chains.

Genes annotated directly (2):
- LPCAT3 (lysophosphatidylcholine acyltransferase 3): involved in, IBA; IEA
- MBOAT2 (membrane bound O-acyltransferase domain containing 2): involved in, IBA; IEA

Genes annotated directly: involved in, IEA (4):
LOC718510 PLA2G2F LPGAT1 LPCAT4

Identifier: GO:0036152
Synonyms: phosphatidylethanolamine acyl-chain remodelling
Parent terms: is a phosphatidylcholine metabolic process
